Curated Gene Ontology annotations of one organism
Evidence codes: ISS sequence or structural similarity

mitochondrial inner membrane (cellular component, GO:0005743)
- MT-CYB (Cytochrome b): located in, ISS

Organism: Perameles nasuta
